HOXB6 (homeobox B6)
Homo sapiens, ChEA3 tissue library, brain

Content: genes co-expressed with the factor in samples of this tissue

Co-expressed genes (300):
HOXB8, HOXB9, HOXB5, HOXB3, HOXB7, HOXC5, HOXA5, RBP1, HOXC6, FGFRL1, IFNL2, SERPINB5, SPANXA1, SPANXA2, IFNL1, TGFA, PHB1P13, SOD3, UGT1A8, GDF15, GLRA2, HOXA3, IFNL3, FLG, CPA6,
SKAP2, HRC, HOXC4, ESX1, DUSP4, CD70, AC009336.19, TMEM132E, PMEPA1, IFNB1, PTCH1, CXCL1, KIF26A, SCRT2, DPYSL4, LHX3, PLPPR3, GFRA1, KLF5, LCE1E, DPYSL5, HELZ2, EEF2, NRG1, NGFR,
NELL1, ZMIZ1, HOXA1, P2RX3, HOXB4, CACNA1H, LGALS3BP, DPYSL3, HOXB2, OAS2, SKAP1, CRMP1, MNX1, HOXD3, STMN2, VANGL2, KRT80, NREP, CCND1, COTL1, OAS3, HOXB1, HOXA4, SPANXD, KLHDC7B,
CYP26B1, CTB-70D19.1, ONECUT2, HOXC8, PBX3, RP11-807H22.6, OAS1, GATA4, TSHZ3, AREG, NKX1-1, MMP25, SBK1, LAPTM4B, RP11-670E13.3, CHRNA9, YBX1, ABCD1, RPL8, CSNK1E, MELTF, KDM6B, GLYCTK, RPL28, ITGA3,
IL11, TUBB3, RAC2, PPP1R18, CACNG4, RARA, MAGED4, GPC2, HMGA1, RP11-545J16.1, CMPK2, ATXN2L, INA, RPL29, SMARCE1P4, ST20-MTHFS, SLCO1B3, RPL35AP21, SOX14, IGLON5, HCG4P11, HS6ST1, SLC5A7, UBA1, WARS1,
PSMD3, MLLT3, BACH2, SPACA4, CCL11, PIK3AP1, ISG15, ONECUT1, NRP2, TUBB2B, LA16C-60G3.6, VSX2, KLK3, MIF, TNFAIP3, SLITRK2, MARCKSL1, PCBP4, ANOS1, E2F3P1, SMARCB1, HOXD10, TSHZ1, ACTG1P23, JPT1,
ISL1, CHD4, ZFAND3, VARS1, SAMD9, RCOR2, SPSB4, HOXC10, CDKN1A, MX2, RP11-163E9.1, HOXA6, HSD11B2, MAPKAPK2, NXPH4, EFNA2, NKAIN1, PRMT1, QPRT, DCX, TMSB10P1, MEIS1, LRP5, STC1, RP11-1217F2.9,
KRABD5P1, RPL36A-HNRNPH2, PLXNA3, ISCA1P4, MAGEB6, CD276, HMGN1P18, PRKX, ATAT1, SIT1, PXN, KDELR1, CELF3, AFAP1, GOLGA2P7, CDK16, HNRNPA1P20, PBX1, RPL27, NMS, PHB2, CD99, MAFA, IFI6, GNB2,
PDLIM1, MAZ, RP11-298C3.2, SALL1, EFNB3, CDH24, SHISA5, TRIR, TMSB10, HOXA9, ISL2, TMEM132A, ME2P1, RP11-834C11.7, RPL35, LRFN1, HSPE1P2, FGF11, NPM1P21, CRABP2, AC007326.1, C15orf61, RP11-669B18.1, RPL26, SLIT3,
AQP7P1, NOP10, SF3A2, RP11-241F15.9, FERMT1, PLXNA1, RP11-834C11.12, HOXD9, IMMP1LP2, LYPD1, SERINC2, EFNA3, WDR86, APOBEC3H, TAC1, FNDC5, RAI1, SHMT2, RP11-690G19.4, PTPRS, WIZ, EPSTI1, TNFRSF10B, OCIAD2, MTCYBP27,
BAG6, LBX1, IGDCC3, ELFN1, AGRN, ZDHHC19, PAPPA, POR, PTHLH, PCBD1, AC138517.4, IGFBP2, RPLP2, TTYH3, ADGRE5, TMEM63B, BTBD17, FSCN1, HHLA1, SBNO2, CXCL8, AL355480.3, SOX3, PRDM8, RPS16,
RP11-428G5.7, RPS15A, REM2, UBE2L6, RPS20, MEIS2, RPL18A, NEO1, AGPAT1, PDPN, HOXA7, MAGED1, OSTCP2, PAX2, SH3GLB1, PLPPR1, HOXD11, SLC44A5, LGALS9, SLIT2, GMIP, VAV2, EIF4A1P7, PCGF2, PAFAH1B3
